Organism: Dictyostelium discoideum
Source: Gene Ontology annotations
Aspect: biological process
Evidence codes: IEA electronic annotation; ISS sequence or structural similarity

Genes annotated directly (4):
- ctu2 (cytosolic thiouridylase subunit 2): involved in, IEA; ISS
- ctu1 (ATP-binding domain-containing protein 3): involved in, IEA
- DDB_G0283737 (hypothetical protein): involved in, IEA
- mocs3 (molybdenum cofactor synthesis 3): involved in, IEA

Further genes annotated to more specific terms (2):
trmu, DDB_G0291816

GO term: tRNA thio-modification
The addition a sulfur atom to a nucleotide in a tRNA molecule.
Identifier: GO:0034227
Synonyms: tRNA thiolation
Parent terms: is a tRNA modification
Child terms with annotated genes: tRNA wobble position uridine thiolation (5); mitochondrial tRNA thio-modification (1)
